Relations of Homo sapiens CHST10 in MSigDB transcription factor motif sets, through Pathway Commons

CHST10 has its expression controlled by LEF1; NR1H4; VSX1.